Cell type: Rheaume et al.Nat Commun.35, Retina
Species: Mus musculus
Database: CellMarker 2.0
Cell Ontology: CL:0000740
Papers: Single cell transcriptome profiling of retinal ganglion cells identifies cellular subtypes. Nature communications 2018 (PMID 30018341)
Tissue: Retina
Condition: normal

Marker genes (13):
- Calcb (calcitonin-related polypeptide, beta): single-cell sequencing (PMID 30018341)
- Itgb5 (integrin beta 5): single-cell sequencing (PMID 30018341)
- Arsj (arylsulfatase J): single-cell sequencing (PMID 30018341)
- Gm26612: single-cell sequencing (PMID 30018341)
- Ptpn22 (protein tyrosine phosphatase, non-receptor type 22 (lymphoid)): single-cell sequencing (PMID 30018341)
- Rabl3 (RAB, member RAS oncogene family-like 3): single-cell sequencing (PMID 30018341)
- Prokr1 (prokineticin receptor 1): single-cell sequencing (PMID 30018341)
- Ttn (titin): single-cell sequencing (PMID 30018341)
- Nectin4 (nectin cell adhesion molecule 4): reported as Pvrl4; single-cell sequencing (PMID 30018341)
- Lingo4 (leucine rich repeat and Ig domain containing 4): single-cell sequencing (PMID 30018341)
- Zfp385b (zinc finger protein 385B): single-cell sequencing (PMID 30018341)
- Npr1 (natriuretic peptide receptor 1): single-cell sequencing (PMID 30018341)
- Snx9 (sorting nexin 9): single-cell sequencing (PMID 30018341)
